Cell type: Central memory T cell, Spleen, Type-2 diabetes
Species: Mus musculus
Database: CellMarker 2.0
Cell Ontology: CL:0000813
Papers: CD8 + T-cell plasticity regulates vascular regeneration in type-2 diabetes. Theranostics 2020 (PMID 32226549)
Tissue: Spleen
Condition: Type-2 diabetes

Marker genes (2):
- Ccr7 (C-C motif chemokine receptor 7): experiment (PMID 32226549)
- Sell (selectin, lymphocyte): experiment (PMID 32226549)
